autosomal dominant isolated macrothrombocytopenia 2
Xenopus tropicalis, Alliance of Genome Resources disease annotations

A thrombocytopenia that is characterized by the finding of low platelet numbers and abnormally large platelets with irregular shapes that has material basis in heterozygous mutation in the TUBA8 gene on chromosome 22q11.

Identifier: DOID:0060995
Synonyms: Isolated Macrothrombocytopenia 2, Autosomal Dominant; MACTHC2; TUBA8-RELATED CONDITION
Parent terms: is a autosomal dominant disease; is a Isolated Macrothrombocytopenia
Evidence codes: IEA electronic annotation

Associated genes (1):
- tuba8 (tubulin alpha 8): implicated via orthology, IEA based on TUBA8 (Hsa)
